Organism: Saccharomyces cerevisiae S288C
Source: Gene Ontology annotations
Aspect: molecular function
Evidence codes: IBA biological aspect of ancestor; IDA direct assay; IEA electronic annotation; IMP mutant phenotype

Genes annotated directly (12):
- ACO1 (aconitate hydratase ACO1): enables, IEA; IBA
- ACO2 (aconitate hydratase ACO2): enables, IEA; IBA
- CFD1 (iron-sulfur cluster assembly protein CFD1): enables, IDA PMID:17401378; IEA
- DNA2 (bifunctional ATP-dependent DNA helicase/ssDNA endodeoxyribonuclease DNA2): enables, IDA PMID:22684504
- DPH1 (2-(3-amino-3-carboxypropyl)histidine synthase): enables, IDA PMID:24422557; IDA PMID:31463593
- DPH2 (2-(3-amino-3-carboxypropyl)histidine synthase): enables, IDA PMID:24422557; IDA PMID:31463593
- DRE2 (electron carrier DRE2): enables, IDA PMID:18625724; IDA PMID:27166425
- ISA2 (Isa2p): enables, IBA
- NBP35 (Fe-S cluster-binding ATPase): enables, IDA PMID:17401378; IEA
- NFU1 (Nfu1p): enables, IBA
- RAD3 (TFIIH/NER complex ATP-dependent 5'-3' DNA helicase subunit RAD3): enables, IMP PMID:16973432
- RSM22 (tRNA methyltransferase RSM22): enables, IDA PMID:36482135; IDA PMID:38199006

Genes annotated directly: enables, IEA (5):
- LEU1 (3-isopropylmalate dehydratase LEU1)
- LIP5 (lipoate synthase)
- LYS4 (homoaconitate hydratase LYS4)
- NTG2 (bifunctional N-glycosylase/AP lyase NTG2)
- TYW1 (putative tRNA 4-demethylwyosine synthase)

GO term: 4 iron, 4 sulfur cluster binding
Binding to a 4 iron, 4 sulfur (4Fe-4S) cluster; this cluster consists of four iron atoms, with the inorganic sulfur atoms found between the irons and acting as bridging ligands.
Identifier: GO:0051539
Synonyms: 4 Fe 4 S cluster binding; 4 iron, 4 sulphur cluster binding; 4Fe-4S cluster binding; iron-sulfur cluster 4Fe-4S binding; iron-sulphur cluster 4Fe-4S binding; tetrairon tetrasulfide cluster binding
Parent terms: is a iron-sulfur cluster binding
